Organism: Homo sapiens
Source: Harmonizome dataset Klijn et al., Nat. Biotechnol., 2015 Cell Line Gene Expression Profiles
Set type: cell line
Association: gene-cell line associations by differential expression of gene across cell lines
Measurement: gene expression by RNA-seq

High expression (1639):
EEF1AKMT1, CHCHD7, MZT2B, APOBR, PAM16, RAB20, LIPT1, LILRB3, RNF166, SEMA3F-AS1, UCN, MOSPD3, C1orf162, NPIPB11, PILRA, SAPCD1, LAMTOR4, BRICD5, TRAPPC5, CARS2, PRR14, D2HGDH, ABRACL, ANKRD10, RNF146,
TMA7, MIR4722, MRPL18, SMARCD3, SLC11A1, SFT2D1, BLOC1S4, DDX12P, LOC100288778, CENPW, CCDC12, VAMP8, CEBPB, NPIPA5, CTU1, COX8A, LTB4R, MCRIP2, SLC66A1, AGTRAP, LOC100507564, NPIPB5, SIRT7, APRG1, SAC3D1,
CPNE2, NPFF, LSM7, SNRNP70, CASP2, HOMER3, TNFSF13B, TRAPPC1, TGFBR3L, FAM174C, PSMG4, MIR1909, SNORD68, LSM5, ZNF789, RUMY4, LOC642846, SLC75A1, DAZAP1, CEBPA, CUTA, GTF3A, MIR1226, TRABD, TRAPPC2L,
FTH1P3, RRM2, ZNF524, CCDC159, FAM229A, SLC66A2, RAB40C, MED4, MRPL57, METTL26, TMEM259, ARHGDIB, SLC39A3, SNRPA, CLDND2, GIGYF1, GNRH1, ATF6B, DGKZ, HMGB2, NCBP2AS2, SH3BGRL3, STMP1, SNORD35B, UQCC5,
SNORA67, TSGA10, PSMG2, ZNF692, TRIR, TEX30, LOC93622, LOC401052, LPAR2, LTV1, SNHG9, CCT6A3P, EBPL, PSTPIP1, PPIH, CPAP, TMSB4X, PPP1R12C, STX8, WAS, MYPOP, MRPS34, LOC100129361, COMMD4, POLE4,
RBM5, RPP21, ADPGK, COX4I1, ZCCHC24, MLST8, SPATA1, GAS6-AS1, TNFSF12-TNFSF13, CDADC1, LOC100507419, EBP, MTRF1, NAIP, PET100, DNLZ, MRPL51, RUMY1, LAMP1, ARPC4, CCDC61, RNASEK, BLOC1S3, GNG5, LRCH4,
IMPDH1, TSC22D4, MZT2A, GLIPR2, ALKBH6, SIMC1, ERCC5, RNASEK-C17orf49, WDR88, SLC22A4, DRD4, LSM3, STK16, CCDC28A, MTRES1, DNPH1, GCNA, TMEM170B, N4BP2L1, SOWAHD, MIR671, SS18L2, ZNF700, GMFG, LSMEM2,
DOHH, TBXAS1, RUSC1-AS1, IL17RA, HDAC10, GRIN3B, MBD3, CHRNA10, MYBPC3, RECQL4, TMEM160, SNORD102, MIR3682, SELENOO, GABARAP, RNF130, TVP23C, COMMD8, ATP6V0B, AP2S1, MYO1F, KIF28P, CDRT4, POTEJ, LSM2,
PGP, ALYREF, NOL12, DGUOK, MIR324, IGFLR1, TAS2R20, TFAP2E, NOD1, TVP23C-CDRT4, SLC25A28, ZNF230, CENPM, AGER, MMP25, TNFSF13, NDUFA3, UBAC2, LRP5L, LOC100506518, POP7, EXOSC8, PRKCD, SKA3, GTF3C6,
SCARNA12, SNORD36C, PCP2, WDR18, CHST12, CTDNEP1, AURKAIP1, POTEI, AP5Z1, POLR3GL, CMA1, ADIPOR2, LSMEM1, SPNS1, AK2, ZNF137P, RNASEH2B, MPLKIP, MIR93, PPP1R35, LINC00921, BIVM-ERCC5, TSPO, HDHD5, SNORD83B,
REX1BD, DTYMK, MSH5-SAPCD1, IMP3, ZNF787, SRRT, MKNK1-AS1, MCCD1, ATP6V1G2-DDX39B, OAZ1, TELO2, PHKG2, TMUB1, CISH, SNRPF, WDR83OS, DDX39B, SAMD1, PIWIL4, MT-TK, TIMM13, LRP3, OSCAR, TMEM219, ITGB2,
KIF22, N4BP2L2-IT2, CCM2, ARMH1, RBX1, MANBA, SPDYA, ARRB2, PHKG1, SCAND1, UQCC3, LOC441124, MPV17, R3HCC1, GTF2H4, CFAP73, IFFO1, ZNF865, MRPL55, GNAI2, NPIPB3, DPM3, IRS2, CHKB, LINC00852,
UQCC2, LOC100506114, LRRC37A2, PYCARD, EXOSC7, CAPZB, MSRB1, TMEM86B, KIAA0930, LOC100131655, PABPN1, PIH1D1, TRIM39-RPP21, POLR1H, H4C3, NRGN, ZSCAN16-AS1, RNF5, SDHAF1, JMJD8, UBL5, COPE, MAPK14, PAXIP1-AS2, CTDP1,
COLQ, PTPN6, ZNF684, TOP1MT, C19orf38, ARHGAP45, NAA38, ATP6V0C, ZNHIT1, MAGOHB, CHKB-CPT1B, TOR2A, TNFRSF1B, MFSD1, NDUFA11, EMP3, MT1F, SULT1A3, NSUN5, CRYGS, GFI1, BABAM1, CRYBB2P1, AMY2B, FCER1G,
NRM, ZNF407-AS1, SF3B6, HCST, GPSM3, PYCARD-AS1, RNF208, WDR83, LRPAP1, FLJ44635, TMEM60, BCL2L2-PABPN1, GPATCH3, TTC16, GTPBP6, KCNAB2, MVD, ANKS1B, SNORA24, LOC401320, ZNF815P, B3GALT6, NUDT1, UPK3BL1, ZNF414,
MRPS24, KAT8, SLC25A35, MIR939, ZBTB48, RNPS1, NAXD, CLEC4A, METAP1D, FAH, LYL1, CD101, UQCR11, SNORD50B, LUC7L, PAN3, KLHL17, ADISSP, STUB1, BST1, IL32, TREX1, RFXAP, NLRC4, CAMK1,
COMMD6, SNORA27, PSMA3-AS1, ITPA, POLD1, RANGRF, SYNE3, MICOS10, SNORA71A, RAC2, BORCS6, ATP5MC2, FBXL12, HEBP2, ANTKMT, SERPINE3, MTIF3, ABHD1, POLR2J, FAHD2CP, FP6628, N4BP2L2, LTC4S, ARRDC2, CEBPD,
THOC7, NSUN5P1, URGCP-MRPS24, RPL23AP7, PCID2, SNORA3B, JAGN1, ABHD17A, ZFP36L2, ATP5ME, SCARNA2, AOX2P, LOC100507424, CHCHD5, SIRPB2, DUT, TPP2, ANKRD13D, METTL9, NRN1L, SNORA68, MIR106B, SNORA31, SHKBP1, LOC100505771,
SF3B5, MIR4461, MRPL34, SNRPC, FCGRT, RGL4, NUS1, ADCK5, SUV39H1, RAD23A, ETV6, PHKA2-AS1, MXD3, TOMM6, LOC100507316, LOC100507557, USE1, SLC12A9, DLEC1, PRH1-PRR4, MPG, IL10RB-DT, NAGPA, SMPD4, TUBGCP3,
NFATC2IP, DBP, LINC01003, PARL, POC1A, LAT2, SUZ12P1, CTBP1-AS, PIM3, FOXD2-AS1, MITD1, ATG16L2, RAB4B, GSTK1, COPS7A, CAPG, HPS1, ZNF830, AGAP6, PRDM12, ST3GAL3, SNAI3, ITGB1BP2, TSR3, LOC148413,
TMEM222, PMS2P3, ORAI1, MTLN, DPP7, UQCRC1, RAB24, NDUFB9, SHISAL2B, FLYWCH2, HSPBAP1, MIR637, STAR, ARMC5, ZNF593, ACAD9, NEK3, SNORD4A, PFDN6, MIR1229, H2AC20, HEBP1, TREX2, RHOG, PRG4,
SNORA75, PTPN7, JTB, SLC15A2, LINC01061, DCAF15, PPP4C, H3C2, ITGAX, CLTCL1, SNORD104, SWSAP1, MT-TC, ZNF438, KLRA1P, NR2C2AP, TUBA4A, WTAP, ATP5MF, POLR2J2, COPS9, PFDN2, MRPL20, RASSF1, SLX1A-SULT1A3,
CHADL, TCIRG1, C19orf73, RPL12, MRPL23, RPS20, PSMB10, CELF6, SERPINB1, CTDSP1, MIR3936HG, DNASE1, NDUFB7, PSMG3, CFD, NPIPB4, MT-TY, CSNK2B, SIRT6, STAC3, INKA1, NDUFAF8, ZNF575, RPL35, CFAP119,
PPP1R27, LINC00926, SNORD10, STXBP2, FUT4, RPP25, YBX1, RILPL2, SNORD73A, UQCC4, NDUFS6, SAP18, C16orf86, RASGRP4, CPT1B, TRPM2, SNORD52, SERPINB8, RPUSD3, INTS6-AS1, CCDC106, DAGLB, ARHGAP9, PGBD2, ZDHHC14,
FLVCR2, ALKBH4, RASA4CP, SLC26A6, RNF181, RCCD1, PI4KAP1, SGF29, ZNF212, SNORD100, PKMYT1, ARHGAP4, DOK1, NCF2, SYCE1L, SNORA33, CATSPERH, RGS19, NFKBID, WRNIP1, POLD2, NUDT3, ACBD6, DDX28, SLC12A5,
LOC283693, ERLIN1, NICOL1, CARD9, SNORD14A, TACC3, CA5BP1, ZKSCAN4, ARGLU1, CYBA, DEDD2, MUSTN1, SH3BP1, TPI1, DCUN1D2, SPHAR, RASSF2, FES, FKBP8, IKBKB, SNORA72, ING2, RPL13, C15orf61, CREG1,
BCL2L12, SNORD34, MIR25, TWF2, ORMDL1, GNPTG, SNORD89, ADGRA2, TAFAZZIN, DENND10, STK11, YJU2B, MIR4517, ASMTL-AS1, ABHD13, DEF6, MSH5, MIR4690, EIF2B5, TUSC2, PHB2, ECHDC1, NUDT7, SPACDR, CILP2,
PRR22, TZMP1, SNORA64, TRIM27, GSDMD, HCG27, PIP4P2, CORO7-PAM16, JUND, RPL18A, SNRPG, CLN3, CTRL, LOC100129104, MRPL52, LAT, H1-4, TNFRSF1A, LOC100506472, DHRS4L2, FIZ1, POLR2J3, STAB1, SNORD50A, AUP1,
KIAA2013, CCDC124, NFE2, RSRP1, PLA2G4B, SNORD21, ATP5PF, SUMO1, SNORA10, TRIM35, OSGEP, NDUFB3, HIGD2A, LOC100134368, BCL7C, CHTF18, PRORSD1P, FAM228B, AGTPBP1, MPC1, HLA-J, HEATR4, LSM4, TJAP1, FAM86B3P,
NAGPA-AS1, DNAAF1, TMEM91, KLF16, PCMT1, ZNF182, TMEM216, RPL37A, R3HDM4, MTHFSD, REEP4, MIR3658, EXOSC3, TBX19, PDE6D, USP20, UQCR10, CORO7, HSPA6, TSSK6, LOC100506713, THOC6, OSBPL5, KTI12, ADAT2,
RPL29, SCCPDH, BRAT1, IRF2BP2, ZNF784, CTBP1, THEMIS2, FCHO1, SNHG17, SAP25, LINC01176, SEPSECS-DT, LY6G5B, TRERF1, UBA52, SSBP4, MAZ, FAM78A, RPS17, SNORD48, MAP2K2, INAFM1, EFHD2, MKNK1, PTAFR,
MND1, ATP5MF-PTCD1, CHTOP, MPST, VSIR, MIR877, CDT1, GMIP, PAXX, SCOC-AS1, H3P6, NCAPH2, NTPCR, RUMY2, RPL28, DOC2A, CD4, PIK3CD, CCDC150, ATG4B, ABHD14A, PPP1R21, NDUFC1, PTPRE, SNORD14B,
ELOB, NDUFA13, EPOR, NUCB2, MRFAP1L1, NSUN5P2, UBE2MP1, CDC34, GHRLOS, NDUFAF4, GGA1, OGFR, LOC100505932, ZNF668, CFAP58, PLCB2, HDAC8, LENG9, MRPL28, SNRPA1, SNORD51, LOC100049716, ZMYND19, SNORD88B, THBS4,
PLAC8, FSAF1, NDUFAB1, CENPT, ARHGEF1, MIR4721, EP400P1, RPL36, SNORD19B, RPL34, CCDC88B, FBXO43, FHL3, MAPKAPK3, MKKS, TGDS, PRR4, IRAK4, DOK3, IRF5, LOC644794, PRR34, MRTFA, ADAM1A, FUCA1,
LRRC39, TMC8, P2RY11, SNRPD2, ADAT3, UBE2I, SLC27A5, TBCC, SYTL1, CD99P1, RFLNB, MIR4746, P4HB, RPS19, PLPPR3, PLAC8L1, SNU13, CHCHD2, PPP1R7, PRR13, DHRS12, OXLD1, SNRNP35, ATP5MJ, NDUFB11,
GCAT, ZNF224, RPL14, MYO1G, H2AC12, ING1, PNLDC1, PRELID1, NOP10, ZNF600, SRSF3, MTND2P28, CSGALNACT2, NAA16, MED30, MFSD2A, LSM8, LOC100289092, SPSB3, MLYCD, LINC01000, TIMM17B, BRI3, PTGER4, GADD45GIP1,
LOC374443, CFP, CATIP, THUMPD2, SNORD33, ZNF155, PDZD7, C6orf136, LOC100506844, TIMM29, NCLN, SNORA69, ARSB, WASH3P, TPM3P9, EIF4EBP3, REXO1, PRSS36, FAAH, AFG3L1P, APOBEC3A, EIF5B, RAB4B-EGLN2, PNKD, ANP32B,
SLC22A20P, NOC4L, LOC100379224, HDGFL2, RFXANK, LRRC70, A1BG, PSPN, PSMB8-AS1, COX17, LOC283588, DDX39A, PITHD1, B3GAT2, FBXL15, DGCR6L, STKLD1, FTL, ACAT2, SPRN, HLA-H, BAX, LOC100287015, RGS14, PPP1R14B,
DENND1C, CD14, SEM1, HAUS8, EML3, RPA3, UXT, LAGE3, CHMP2A, MT-TH, COX19, RAB11B, KMT2E-AS1, SNORD54, CLCN7, MAK, SNORD36A, MICOS13, RBM6, DENND3, OST4, ELOC, LRTM3, RPS6KA1, HCG25,
SLC8B1, RRN3P3, ECT2L, RPL32, EXOSC9, INE2, ZNF444, CLK3, HAUS7, LOC100287042, RASSF4, GCA, PRH1, MMP19, NDUFS5, SNORD38A, VCPKMT, NAA80, NDUFB2, BORA, TEX22, IL6R, NPIPA1, ADCY4, TEX264,
WWP2, TMT1B, RNASET2, SMDT1, MIR3620, PUS1, LOC643387, CEP63, C1QTNF3, GRK6, CCT6A2P, ORAI3, DUSP28, RPIA, SNHG11, RPL21, INSIG1, CBX3, GNA15, LOC100507507, WASH7P, UBL7-DT, TMPRSS9, SREK1IP1, LOC554206,
BLM, NLRC5, STX10, C1orf159, TAF1C, WFIKKN1, MT-TT, MAD2L2, SNORD57, SNORA61, SAXO4, LINC01311, AP3S1, SNORA41, MT-CO2, RAB37, PPIA, LOC653712, ZNF548, IKBKE-AS1, FOXP3, CLIC1, PMF1, GGACT, INTS15,
UBXN11, TNFRSF10A-DT, CD160, ATP6V1F, UAP1L1, OVOL3, MIR4750, DDX11-AS1, RHCE, NOP53, CORT, SNORD35A, TBC1D10B, LOC90834, SLC25A37, IRF3, ISY1, SNHG6, SH3BGRL, CCND3, CAPN10, TMEM242, CLK4, STING1, TFPT,
SNORD60, COQ8A, FARSA, SCLT1, H2AC17, CHCHD1, FRAT1, ZFP69, COQ2, PSMB8, ETFB, ABTB1, CUL4A, ITGAL, PCCA, SNORA13, NFKBIL1, LOC100288637, NPL, PPAN-P2RY11, CXXC1, SNORD58C, TRAF3IP3, REV1, RIN3,
CTU2, WASH2P, MIIP, DXO, MIR548D1, ABHD16B, LOC100132287, ZNF213, LINC00115, CLASRP, METTL21A, C1orf35, FAM32A, PCSK4, NIFK-AS1, LOC643072, ANKLE1, BID, FAR2, DBI, S100A4, SRM, CARD8, NMB, RRS1,
ZNG1F, RPL11, GCSH, EMC3-AS1, ABT1, COA6, PAK1IP1, MIR548AA1, KRTCAP2, ENOSF1, MT-TP, CDKL3, ZNF394, KIF9, NME4, RPS9, LYST, DBNDD2, ZBTB7B, CIAO2B, SLC51A, NSMAF, LOC648771, RBFA, NEU1,
SNORD15B, MIR7-1, RPLP1, THAP3, MIF, RIOK1, MAN2B1, FDPS, ITGA7, MIF-AS1, LINC01023, LINC00324, QPCTL, ZFYVE28, EMILIN2, AP4B1, ZNF75A, RPL37, MRPS21, FGD3, ENDOG, COX6B1, AKIRIN2, APOL4, C9orf78,
SNRNP40, RPS27A, YDJC, RAD52, LOC100506302, USF1, SNORD20, ACOT13, SCO2, LOC100506379, NPPA, COA5, DNAJC3-DT, SNORD47, MRPS14, SYS1-DBNDD2, SNORD87, DALRD3, LOC100289098, NDUFS3, LOC440600, CATSPERQ, ZFAND2B, SELPLG, MPHOSPH6,
ZNF672, RANBP1, NDUFA7, ALG5, NENF, EMG1, TALDO1, MYB, ATP5F1D, LOC729603, EHMT2, CZIB, FBXO4, GAB3, PRR34-AS1, PFN1, SELENOH, NDUFAF6, SCARNA10, PKDREJ, MIR1244-1, SCAMP1-AS1, SMIM3, MIR4647, SNAI3-AS1,
TNFAIP8L2-SCNM1, FLJ42351, GNMT, SDF2L1, HEXA-AS1, UCHL3, LOC649330, OARD1, RPS21, RAD54L, MCMDC2, GUSBP11, NADK, FBXO24, C19orf47, ARL8B, DNAJC8, HMGB1, MAST3, FBXL6, ZNF763, PAXIP1-DT, H2AZ2, NEIL3, TMEM14C,
FAAP20, NDUFA2, FANCD2OS, U2AF1, AZI2, PHF1, CNBP, LOC100630923, MRPL14, UBOX5-AS1, LCP1, MT-TA, MAN2C1, ESS2, RWDD4, H4C5, CIMIP2B, ITGAM, FAU, SPATA33, CNTROB, HNRNPCL1, ZNF266, MIR4658, SNORD32A,
LAMTOR2, TAS2R5, RAD9A, TRIM13, LOC100505716, TFAP4, FOXH1, C18ORF21, MTFR2, DNAJC3, GHRL, PLEKHA8P1, TMOD4, CIAO3, PRKRIP1, ALG1L2, TMEM81, GTF2A2, GON7, CENPBD1P, AHRR, PTRHD1, AP4B1-AS1, MEF2D, CLK2,
PCBP1, TOGARAM2, SKOR1, CFAP410, LOC729088, NT5M, SNHG15, CEBPZOS, MSS51, MRPS25, CDC42, RPS19BP1, CCZ1, LOC100506014, SCNM1, ERP29, HNRNPL, RNF220, YPEL1, NOP14-AS1, SLA2, DENND4B, CYP2D7, TYK2, KLHDC3,
MT-TN, LOC100289561, USP50, LSM1, LOC389247, TMEM120A, HERC2P9, EXO5, H2AX, MICAL1, PHF11, MAPKAPK5-AS1, LOC100128416, EID2B, GAR1, RUFY1, DSN1, PFDN5, WDSUB1, ZNRF1, LOC100129484, LOC730257, LOC150776, LOC389906, GLUL,
DRC8, SNORA5C, COX5B, COMMD9, PCIF1, LOC100288123, LOC642361, SNORD38B, NXT1, TMEM205, SNORD46, ACSBG2, GPAT2, GRK2, AGAP3, PCGF1, PGLS, PSD4, HADHB, FBXO15, NAIF1, GLRX2, POLQ, CDK10, ARFGAP2,
C6orf47, TUBGCP6, RHBDD3, SNRPB2, LOC202181, SCARNA17, HADHA, MID1IP1, ILF3-DT, PIM1, NAT14, HMGCL, MMAB, TMEM203, POLG, ORC6, NAA20, MFNG, IRAG1, LINC00957, RHEB, NKD2, ARPC5, MIR611, EFCAB12,
SPEN-AS1, EMC6, SMPD5, MBLAC1, FBXL19, CAMTA1, PTBP2, UQCRHL, SNORD49A, STARD7-AS1, MRTO4, ABCA7, LOC644936, FIG4, MIR1914, UPB1, MIR4271, PPIF, LYRM4, ACRV1, LOC441242, FBXW4P1, MRPL53, EEFSEC, ADCY7,
MANF, MIR1291, TRMT2A, RPL26, RNPEPL1, AUNIP, DDT, LOC100505991, MIR3934, SNORA7A, SNORD36B, CHCHD10, USP48, TNFAIP8, RPL18, MICU2, DDTL, CHEK2, MT-ND4L, POLR3K, CORO1A, QTGAL, NUTF2, MRPL1, LOC653160,
TMEM258, LOC100506473, INE1, GPCPD1, DZANK1, RPL22L1, ARAP1, C17orf100, COX7B, CEP162, LIN37, ZNF428, ARPC4-TTLL3, MRPL11, ATP23, ASCC2, REEP6, HLA-G, MIR3654, MRPS15, CCDC59, PTCD1, EGLN2, LYPLA2, MGC16142,
RELT, C2orf42, UQCRB, LINC00526, PIDD1, UBE2M, PYROXD1, VILL, TAF6L, PIH1D2, NMI, MACROH2A1, DCAF4L1, MASP2, FLT3LG, RBPJ, RXRB, UBALD1, STXBP5-AS1, FMC1, GRAMD4, FAM193B, CSNK1G2, SLC9A3-OT1, RPL32P3,
SNORD23, ZBTB14, SHLD1, NISCH, CGREF1, UBE2J2, DHODH, ZNF384, MIR564, TMEM42, CDKN2D, NTAN1, CLEC2D, CCNL1, MRPL2, IQCC, INTS12, SRRM5, PMS2P5, COX14, DDX11, HESX1, SETDB2, JOSD2, HPS4,
TRAIP, TXNDC12, DNAH11, SPDYE1, RPLP2, ZSCAN5A, MT-TM, BORCS5, LINC01530, LHX4-AS1, ECH1, CYB561D2, PSTPIP2, MSANTD2, SLC29A1, NUDT18, FANCD2, TMEM186, RPS2, PMS2P2, OFD1, USPL1, MT-TS2, EFCAB5, CDK5RAP3,
GNPAT, RN7SK, C3orf62, MT-TD, CCDC14, TAPT1, LOC171391, TNFRSF14, TOLLIP-DT, ATF4, EIF3D, MT-TS1, PKD1L3, C3orf49, PHF5A, TRIM52-AS1, FANCE, SLC61A1, GPR162, LASP1NB, PPP3CA-DT, SNORA20, CDCA3, APOM, UBE2L3,
RBM42, COX6C, TAS2R14, TONSL, LOC100130856, METTL17, TEDC2, RPPH1, APOBEC2, EEF1D, RPL27A, DUS3L, DNASE1L2, GSEC, C19orf25, MLKL, RENBP, ZNF576, ITIH4, C22orf39, HSD17B11, TXN2, ELP6, TRAF3IP2-AS1, SSU72,
RNF113A, ACP4, RNF32-DT, TRAPPC2B, CMAS, MTM1, TMEM126A, FAM184B, B9D2, ZCCHC3, SNRNP25, SIRPA, PHOX2A, SNORD94, HSH2D, JMJD7-PLA2G4B, RNASEH2C, GPANK1, TRIM11, MTRNR2L1, C2orf92, NBEAL2, MT-TL2, ZNF580, HLA-F-AS1,
DLEU1, SFT2D3, RPL35A, ZSCAN5B, OTX1, MT-TW, DKFZP586I1420, PHF7, NDUFB2-AS1, TMEM183BP, CEP57L1, BLOC1S1, SNORD56, AIMP1

Gene set: PL-21
cell line derived from haematopoietic_and_lymphoid_tissue (Cancer Cell Line Encyclopedia)
